oligomerization
Homo sapiens, Harmonizome dataset Phosphosite Textmining Biological Term Annotations

Set type: biological term
Association: protein-biological term associations by occurrence of biological term in abstracts of publications describing phosphosite on protein
Measurement: association by text-mining

Genes (61):
- AKT1 (AKT serine/threonine kinase 1)
- BAD (BCL2 associated agonist of cell death)
- BAK1 (BCL2 antagonist/killer 1)
- BCR (BCR activator of RhoGEF and GTPase)
- CHEK2 (checkpoint kinase 2)
- CLDN5 (claudin 5)
- CRYAB (crystallin alpha B)
- CTPS2 (CTP synthase 2)
- DAPK3 (death associated protein kinase 3)
- DAXX (death domain associated protein)
- DOK1 (docking protein 1)
- DOK2 (docking protein 2)
- EIF2AK2 (eukaryotic translation initiation factor 2 alpha kinase 2)
- EIF2S1 (eukaryotic translation initiation factor 2 subunit alpha)
- EPHA3 (EPH receptor A3)
- ERBB2 (erb-b2 receptor tyrosine kinase 2)
- EZR (ezrin)
- FER (FER tyrosine kinase)
- FLOT2 (flotillin 2)
- FXYD1 (FXYD domain containing ion transport regulator 1)
- GORASP1 (golgi reassembly stacking protein 1)
- H2AX (H2A.X variant histone)
- HSP90AB1 (heat shock protein 90 alpha family class B member 1)
- HSPB1 (heat shock protein family B (small) member 1)
- HSPB6 (heat shock protein family B (small) member 6)
- IRF3 (interferon regulatory factor 3)
- IRF5 (interferon regulatory factor 5)
- LGALS3 (galectin 3)
- LRRK2 (leucine rich repeat kinase 2)
- MAP2K4 (mitogen-activated protein kinase kinase 4)
- MAPK1 (mitogen-activated protein kinase 1)
- MAPK3 (mitogen-activated protein kinase 3)
- MAPK8 (mitogen-activated protein kinase 8)
- MAPK8IP1 (mitogen-activated protein kinase 8 interacting protein 1)
- MDC1 (mediator of DNA damage checkpoint 1)
- MDM2 (MDM2 proto-oncogene)
- MYH14 (myosin heavy chain 14)
- NEK6 (NIMA related kinase 6)
- NEK9 (NIMA related kinase 9)
- NHERF1 (NHERF family PDZ scaffold protein 1)
- NME1 (NME/NM23 nucleoside diphosphate kinase 1)
- NSF (N-ethylmaleimide sensitive factor, vesicle fusing ATPase)
- PDPK1 (3-phosphoinositide dependent protein kinase 1)
- PLN (phospholamban)
- PML (PML nuclear body scaffold)
- PRC1 (protein regulator of cytokinesis 1)
- PRKAA1 (protein kinase AMP-activated catalytic subunit alpha 1)
- PTK2B (protein tyrosine kinase 2 beta)
- RELA (RELA proto-oncogene, NF-kB subunit)
- RIPK2 (receptor interacting serine/threonine kinase 2)
- SDC4 (syndecan 4)
- SLBP (stem-loop histone mRNA binding protein)
- SLC12A5 (solute carrier family 12 member 5)
- SLC6A3 (solute carrier family 6 member 3)
- SMAD2 (SMAD family member 2)
- STK24 (serine/threonine kinase 24)
- TARDBP (TAR DNA binding protein)
- TP53 (tumor protein p53)
- TP53BP1 (tumor protein p53 binding protein 1)
- USP7 (ubiquitin specific peptidase 7)
- VCL (vinculin)
